# H3K18ac_H9 (part 1 of 2)

Organism: Homo sapiens
Source: Harmonizome dataset Roadmap Epigenomics Histone Modification Site Profiles
Set type: histone modification site profile
Association: gene-histone modification site profile associations by modification of histone near gene in cell or tissue
Measurement: histone DNA-binding by ChIP-seq

Genes (5010):
FUT9, GDPD1, IMMP2L, LATS1, DDX49, C1orf226, FAM114A1, HSPB7, DBR1, FRA10AC1, KCNJ4, STIP1, CYP51A1, NUDT11, SLC35E1, IFTAP, COX16, MIR365A, SNORA70, PILRB, GRIN2A, UBE2A, SLC47A2, EMB, ABCG2,
ASB13, MZT2A, FBXO33, HARS2, CENPQ, POLR1H, PSPC1, MIR4470, MTRF1L, ZNF624, ZNF321P, ZNF778, SCN4B, GAS2L3, COMMD9, EIF2S1, PTPMT1, ANK2, ZNF213, KIAA1328, RECQL, WIF1, ATIC, NDUFV2, CDC23,
FABP3, UBE2E3, PYCARD, MTERF4, STOML3, NUDC, SZRD1, GPR27, PACRGL, TNFRSF9, SLC10A3, FAM219B, ITGB1BP1, TSGA10, JRKL, RECQL5, LY75-CD302, FAHD2A, KRT9, MIR4658, RBSN, NR2E1, TMEM203, SNORD59B, MAPKAPK5,
CHST13, ELAPOR2, PEG10, CHPT1, DDX23, BBOF1, MEGF11, ZNF23, IRGQ, KIF1B, DOLPP1, SNORD116-6, MRPS31, MYO9A, CDH8, PPP2CB, PIGY, C14orf119, ARHGAP10, SLC35B1, DTYMK, IFT80, PDPN, SLC35B4, LCLAT1,
TLNRD1, OSGEP, ATP10D, STOX1, HMGN4, INPP5K, CIMIP6, ROCK1, MAP3K11, TRMT44, FPGT-TNNI3K, HSPA8, BCAP29, ZNF772, ZNF107, ATP11B, KCNJ3, EAF2, LRWD1, CAB39L, ICAM5, ZFP91, NEAT1, THUMPD3, TTC3,
STPG1, MYH10, STOML2, LOC100288842, ZNF35, BNIP3L, AHNAK, CUEDC2, ZNF850, SLC20A2, DMTF1, EXT1, ANGEL2, RPL10A, CPSF7, NUP210L, PLAAT1, POPDC3, TMEM219, RASD1, LOC730101, LCMT1, BAP1, TPGS2, WDR5B,
ANKRD17, TMA16, GUCA1A, ST6GAL2, SPIN1, SLC50A1, NSD3, ITGA2, VSIG10, AQP11, PVR, PTGER3, TBC1D2, PAK1IP1, CNGA3, IKZF4, GTF2A1, H2AC8, ZNHIT1, LSG1, PSD3, MPRIP, MDS2, GALNT3, SMCHD1,
ZNF462, KHDRBS1, SMARCA1, MOCS3, MEMO1, DPP4, DCAF15, SH3YL1, APPL1, AKR7A2, RARRES1, PCMTD2, AFF4, ORC1, PREP, NEO1, NAGK, LOC729970, FAXDC2, AP2B1, SORBS1, DLG1, ARFIP1, TMEM42, MDFI,
WDFY2, POLR3F, DLX1, B2M, EFNB3, FHIP1B, LAMTOR3, DMXL2, DEMA1, SLC22A8, MEGF10, NONO, EHBP1, SLC7A10, HS3ST3A1, CHAD, ALG10B, ARMCX5-GPRASP2, DESI2, PBDC1, FBXO38, AARSD1, PRKD1, NDUFB8, LOC100507373,
PRKX, AHI1, CFL1P1, DRC8, FAM120C, CAPN2, HSPA4L, TP53BP2, MRPL19, KCTD13, ST20-MTHFS, ARHGAP5-AS1, UBQLN1, HSD11B1L, CRHBP, CSTF1, TTC23L, PHOSPHO2, ASXL3, ZNF613, MARK1, PSMB6, PPP1R15B, TMEM114, RPAP3,
SENP1, SH2D7, COMMD2, E2F7, PSMA1, TRIM3, MIR4707, UBE3A, STAC, LOC100272217, KCNK5, FAHD1, TEX10, ALDH1B1, LINC00092, VWA3A, NDUFS1, NRCAM, RPL37, SERP2, KLHL2, KLK4, FBXL5, TMEM126A, CCDC191,
TCF24, ZNF41, LRRC55, POLR1C, NDUFB1, RAC1, TRMT6, ZNF766, LY75, RRN3, MAN2B1, C18orf32, MOB3B, H2BC21, TPM2, B4GALNT3, SLF1, RPF1, EXOG, RMC1, USP10, ASIC2, LRP12, PBX3, GLG1,
SPAST, CDCA2, KIF21A, TMLHE, BTN2A1, NIPSNAP3A, HMBOX1, MYL3, CTSC, ZNF563, UTP15, APIP, TARDBP, ERLIN2, CDC14A, FLT1, ZNF76, AZI2, FHOD3, DEAF1, REL, LSAMP, SERPINA10, C18orf63, TRIM68,
COX7C, KYAT1, SLC39A13, DIP2B, CCNC, MIA3, GTF2A2, SLC44A1, NFYA, COQ9, ZFYVE9, DHX38, MARCKS, SNORD79, TPCN1, MIR760, CCNO, SEC24D, PAFAH1B3, ZC3H6, CEP20, EPOP, ZRSR2, GORAB, NMU,
CEP57L1, TRAPPC9, RPL38, PARL, ZNF740, ADAMTS6, CAV3, RAB28, PPARGC1B, C12orf60, GMNN, CD24, ZSWIM1, HAGH, PGGT1B, GSPT2, NPM1, SESTD1, B4GALT5, NF2, MIOX, PPIL2, GID4, GOPC, MIR4783,
ZFPL1, CD8A, EBAG9, INO80E, PPP1CB, MAPK1, MIR623, TAF1, MIR632, MEX3C, LOC100268168, KRIT1, TIMP1, TAS1R3, TAFAZZIN, CMYA5, DELE1, GATM, EPM2A, NME1-NME2, SYF2, VAMP3, VPS37A, PRKCQ, CFDP1,
IGHMBP2, EIF2AK4, ZDHHC20, RFC2, MGC72080, RPL9, TCTA, CENPL, RPRD1A, DENND1B, FREM2, C10orf88, ZFAND5, HTR2C, NEDD8-MDP1, ARHGAP12, RUFY1, ABCF3, CEP83, GZMM, CIMIP2B, RPL4, PDCD5, ZNF263, ERC2,
ARSK, NEIL3, SLC25A27, PROP1, MAX, ODF4, RDH10, ABRACL, ZNRF1, THRB, STRN3, UNC79, SHARPIN, EIF3D, VPS45, AP1M1, EPHB4, RBM17, OIP5-AS1, IMPA2, RPL32, SLIT2, MIR943, SEC11C, DHX32,
KLHDC3, GSAP, LOC100129361, LOC339807, MAGED1, RWDD1, ATXN7L3B, ELFN1, ROGDI, CYP4V2, SERP1, HEXB, MRPS17, SEC22A, ZNF142, ACACA, KRABD3, CCNA2, ADNP, ANKMY2, H3C7, RBM25, TGFB2, MIF, PABIR1,
STX12, TLE4, RBM14, ZNF143, MDM2, PRMT2IP, EXOSC10, THG1L, LTV1, ITGA3, PAWR, SACK1D, NFYB, XPO4, JKAMP, PDE3A, DNAJC28, DCAF16, GMEB2, HOMEZ, FUBP3, REXO2, DNAL1, RIOK1, CELF6,
AFG1L, KANSL2, ABTB1, DPY19L4, VPS9D1, NR1I3, MLH1, ATXN2, LYPD2, C11orf58, CAAP1, PAM, KTI12, FAIM, NPPC, COPZ1, ERAP1, SPOPL, C11orf71, SETDB1, MIR548X, PIP5K1B, PSMA3, CCSER2, ZBTB2,
JPH1, FAM76B, DDX5, SERHL2, QTGAL, SLC38A10, ZNF845, SLC25A3, PCDH7, QRICH1, USP53, ZC3H18, RAB1A, MIR302B, ERBIN, ELK3, CCT4, APAF1, ZMYM5, UBTD1, ENOPH1, UQCRC1, MYH2, ATF2, LOC652276,
TTC7B, C1orf56, TRIM21, PRC1, RBM14-RBM4, MCRIP1, HNRNPA2B1, XKR9, NARS1, FUBP1, CHST9, ATXN10, CNOT4, TRMU, TMEM160, GEMIN7, BOLA3, GPR63, EXOC3, ZUP1, SEC14L2, ELMO2, RASA1, UBA2, UCK1,
MAGOH, USHBP1, NDUFS8, SMARCA5, SPIRE2, ZC2HC1A, KRTAP10-4, FBXO5, DDX1, CFAP91, CAMK1D, SFR1, RAMAC, EPX, NMT1, NUDT15, RAP1A, FAF1, RNF103, PLA2R1, KCTD12, EFTUD2, SNHG15, HARBI1, PJVK,
MTAP, ATP5F1B, RNF11, KTN1, RAD17, ADCK1, ALG8, LINC01465, SYDE2, FANCF, ANKRD18B, CLIP1, DDX24, LOC644656, ZFAND1, LRRC4B, GIPC2, COMTD1, CER1, CD200, LSM14B, STX16, ANKRD13A, ZNF542P, NME6,
FLJ43879, AKR1B1, LEKR1, DHRS7, MYO3A, TRPC5, GLT8D2, SCAMP2, SUCLA2, KCNMB4, TGFB3, SLC22A5, LOC645513, TLCD3A, WNK1, SF3A1, ZNF287, ZNF786, DDX50, EMILIN1, TGS1, PDE2A, TIMM8B, IQGAP2, TAF1A,
C22orf39, CCT6B, LETMD1, NLRP14, ZNF408, KIAA0825, CRIPT, GAK, BRIX1, ATP6V1H, TESK2, CIP2A, MRPL18, RPS10-NUDT3, MIR936, FAABTP, HSPE1, HERC6, COL14A1, DERL2, HBS1L, AREL1, SLC7A6, RMND5A, ATG13,
BCKDHB, ZNF473CR, PRKAA2, INPP5F, CXorf38, DOK5, CAMK4, FAM120B, MIR9-1HG, BUD23, AAK1, PRH1-PRR4, AHCTF1, SGMS2, UBE2V2, ANXA5, FNIP1, ZPBP, C14orf39, MTIF3, CEBPZ, IFNAR1, PSKH2, IFIH1, ESPL1,
ACSL3, TRAPPC4, NMD3, ERLEC1, NDUFB2, SORT1, RABEPK, TRUB2, THAP7-AS1, PPP2R5A, KCTD1, GLRA3, MIR4449, ZNF790, FSIP2, ZNF12, SLC36A1, MBLAC1, CS, AKAP13, LRCH3, ARHGAP5, INTS7, LOC644554, FBXO28,
SERPINB1, NKAIN3, ODF2, TRAPPC6B, SMIM13, HEATR6, PMS1, FRAS1, MAST2, GABPB1-IT1, ZNF346, FIG4, ABCC10, NAP1L3, YWHAE, ZW10, MSANTD4, PIGF, CENPK, LDAF1, ANAPC13, CFAP92, VTI1A, VPS33A, WDR33,
NEK11, HEXD, LONP1, FUOM, THAP5, HARS1, IL11, GOT2, WIPF2, RNF31, SLC16A1, CFAP119, EMSY, ENY2, IDNK, VPS26A, RABAC1, KCTD10, LYRM4, STARD7, TLCD5, ACP7, XPC, C5orf22, SMPD2,
MPND, DDX47, SLC10A7, CNOT9, MCM8, SLC1A4, UHRF2, MTHFSD, CEP57, LOC100128398, RIC3, NCS1, WDR4, PI4KB, LMAN1, TBL1XR1, GUCD1, CARMIL1, SF3B1, ERCC5, SS18L2, IRF6, MIR375, WNT9B, PSMB2,
VPS39, GUCA2A, MAPKAP1, PRRG4, MTMR6, SLC18B1, DNAJC1, TAOK2, BTF3L4, ZNF793, RPS6, TMF1, SNX3, ABL2, ZNF724, RAB32, AP3M2, RIPK1, HIPK3, CRYL1, SUGT1P3, UVSSA, MAP4K3, DGCR6, STYXL1,
INO80, DTX3, TMEM209, LOX, NUCKS1, SMC1B, USP15, SAC3D1, SMURF2, KIAA1191, SKIDA1, LRRFIP2, LOC100270804, HTR2A, PSME4, RAN, SERTAD2, C1RL, YBX1, PIK3C3, RASGRP4, LINS1, G2E3, COA3, UQCC1,
BTG1, KLHL24, EFEMP2, CAPN7, PIGH, MIR3175, SEC61G, ECSIT, VCPKMT, RAB39A, LONP2, DNAJC9-AS1, AKAP5, C5orf34, MIR3913-1, LUZP2, SLCO3A1, ERLIN1, WASH2P, DNAJB9, IL17C, PLAAT5, ENTR1, RYR3, LUZP6,
HAX1, ATP5MG, RNF34, RAPGEF6, NFKB1, TUBGCP4, LTBP4, ZMYND19, ATXN2L, SLC35E3, RNF182, C9orf72, NFU1, SERINC1, SRM, RBFA, SLIRP-OT1, KRR1, NMT2, SKP2, L3HYPDH, UAP1, TRMT2A, ORMDL2, TESMIN,
MESD, CCDC18, ZNF345, TBC1D24, NLGN2, PRDX3, FZD10, FBXL17, MPHOSPH10, TMEM33, CCDC34, CCDC134, POGK, BSN, TRAF6, ZNF565, KAT7, CEP170, KLC4, INTS13, ZSCAN22, CISD2, ACADM, MIMS1, SLC44A3,
PFN1, NDUFB3, ZNF75A, DRG1, RILPL2, SAT2, ABHD10, EIF4EBP2, ESD, MMP19, FCF1, SEC14L5, PRPF4, JAKMIP2, SEC61B, SYN2, SEC23A, THRAP3, RNPC3, SCO1, DSCC1, CDC42SE2, LOC100507250, PDLIM1, NCMAP,
ZC3HC1, RAB5A, SMCR8, SMIM14, AFG3L2, GYG1, ITGB3BP, MAP3K21, WDFY3, MARCHF4, BRD8, TECPR1, RMRP, MICU3, MAML1, RRM1, FUS, TARS3, RABGEF1, CYP2U1, SFT2D1, JMJD4, FARP1, HERPUD2, IDH3G,
CSDE1, TWIST2, BRCA2, ZNF7, CLEC6A, RBM4, TMEM9B, PTPN4, LOC644838, GDAP2, ZNF660, MIR4270, LOC285847, JAK2, RASGRP1, FGFR1OP2, TBC1D17, STAU2, MFSD6, UBIAD1, ADSL, FSD1L, METTL25, SLC39A6, MB21D2,
KCNN2, RSPRY1, DCAF11, TENT4B, SRGAP3, EVX2, TUT7, FLNA, DANCR, LTAP1, FBXL9P, MIR329-2, ACER3, DTWD1, LMBRD1, SPIN2B, HOXD12, TMEM186, DNLZ, TIAL1, RBM15B, HFM1, BZW1, IPMK, SCARNA17,
SHISA9, PRKCI, UBE2D3, CHMP2B, CBX3, DR1, SNX13, PEX26, POLR3K, NECAB3, MIR641, UBE2G1, PLPP3, EOLA1, UBR4, C4orf33, MPHOSPH6, SLC6A3, GOLGB1, RUNDC1, PRP4K, TTLL3, COX15, TTLL4, PDCL3,
FOXRED2, ZMYND12, IMMP1L, HRG, CHCHD1, FAM229B, VPS13B, RARS2, ELAC2, LOC389705, SIGLEC10, ITSN2, CUL2, MCRS1, HDX, RAB5C, NDUFS2, ENTPD5, CCT6A, INPPL1, SNORD103B, ZNF589, TMEM94, SPA17, PDF,
RPPH1, ENAH, CTSO, PCGF1, OXA1L, PPHLN1, SKA2, HEATR1, KLHDC7B, STAT2, PAX1, DDHD1, RABGAP1, TMX2-CTNND1, E2F6, HIKESHI, PRKRA, ZNF169, RB1, ANKRD27, ATAD1, WDR13, RNF150, SNTB1, FZD2,
ATE1, HSF2, CDK2, MIR4683, COCH, BBS4, CLTC, RIT1, C16orf82, SMPDL3A, L2HGDH, SNRK, ANKRD53, YAP1, ZKSCAN1, RIDA, USP25, DUS2, OIP5, RAD54B, USP38, ANO5, CCDC51, MUC17, EIF4G2,
LOC100294362, GUSBP5, NMNAT1, OPTN, HNRNPA0, GNPAT, DCAF8, SNORD75, SEC62, FBXO47, ADAMTSL2, BLOC1S5-TXNDC5, RBBP7, CDC123, SCN8A, LEMD3, USPL1, FABP1, RPRD1B, MIR320A, ZDHHC7, ANKK1, CHMP3, LINC00339, TCF3,
SFXN4, TDG, SEC24A, NUDT19, NME2, PLXNC1, IRAG1-AS1, CDC73, NSL1, SLC5A6, ZSCAN29, ZNF267, STT3A, CD37, CTDSPL2, SPATA6L, DNAJC27, DDX21, SAYSD1, CYP7B1, SYT12, ZNF576, FAM220A, PRMT3, HEXA,
FTL, ZNF675, SLC27A1, NRBP1, ZMYM2, RNF180, ERF, VAX2, IL34, EIF3B, ITGB8, PDXP, WDR83, B4GALT1, PCDH10, GON7, CAPRIN2, TRABD2A, PPIL4, BORCS6, NELFA, ZNF568, BOD1L1, C2CD2, SRSF9,
ABHD1, APPBP2, ZNF706, ARF4, CALM3, RNF32-DT, COA1, TCEAL9, ZNF594, FAM174A, ZFP2, CLCN3, CETN3, CACNA1A, TMEM123, XIAP, H3-3A, TRMT13, UXT, KDM3B, TRIP12, SNORA61, MELTF-AS1, TRIM33, TMEM192,
SACK1E, COX11, N4BP2, TICAM1, ZNF577, ANKHD1, FANCD2, FNIP2, ZNF215, IFT88, OXNAD1, PRDX1, PEX11B, PPDPF, CENPP, STRIP2, MRPS35, FEM1B, PRKACB, CLMB, AGGF1, COPE, ZCCHC9, CENPC, ZNF248,
LAMTOR4, TSFM, AASDH, MAPKAPK5-AS1, ZNF430, SPRYD3, SLC30A7, DBF4B, TJP1, FAM13A, YAE1, ZBTB35, GFPT1, CDCA5, SLC7A5P1, MBD6, MED21, ZDHHC13, FAM120A2P, BKGD, FLJ30679, QTMAN, CXCR4, MRPS7, SIKE1,
UMODL1-AS1, TRPC1, KRT83, SCAMP1, ANO10, SSH2, FKBP11, DYNC2H1, CCNB2, PPIL3, GPR155, SNORD22, FAM120A, RNF8, CCDC47, CPLANE1, ACAT2, INKA2, MYC, PRDM4, FBN2, CAMP, TOR4A, TMEM63A, CTNNAL1,
PITHD1, SLC31A1, TRIP13, CYTH2, DCAKD, VASH1, RIPK2, CA3, TM4SF19, SDHAF1, CFAP68, RGL3, PARP12, SQLE, PYCR3, IL10RA, RANBP6, AKIRIN2, RSRC1, EHD3, PHF7, RWDD2A, COPS4, NUP214, OTUD6B,
VAV3, CDCA7, FLJ36777, TMCO1, B3GAT3, RNLS, NUP93, ZNF140, AASDHPPT, MPV17L2, NDUFB5, HACD2, PDIA4, MYBPH, INPP1, RAD21-AS1, CLASP1, UFD1, NPPB, GGPS1, EGFR, PIGA, FNTA, DTWD2, DHRS11,
ZNF366, USP51, LPCAT4, HS2ST1, CNOT6L, GRB2, NEMF, CES5AP1, SS18, CACFD1, BMP2K, TYW5, HBP1, CRIM1, TMEM167A, ZNF93, PWP1, MOB1A, CDC42EP1, TMEM237, MRPS28, ZNF69, ANKEF1, ZFP37, CYGB,
TSPAN6, ZHX2, IREB2, BAG3, TMEM60, SLC16A2, POLR2M, VTCN1, VPS29, MMD, JPH4, FBXL13, VEGFC, NT5DC3, CCDC171, DNAH12, PSMC3IP, RPL7A, PAX3, ADAM23, FLT3, SNORD76, KPTN, TMEM126B, IGF1R,
GAPVD1, ZNF559, TTLL5, USP16, OSTC, GATAD1, ADCY4, SLC25A43, OSMR, MIR302D, CERK, MED6, LSM1, RFC4, ZNF875, PLXDC2, HNMT, CHORDC1, SNHG20, MPZL3, ARL5A, AMDHD1, NAA35, ISG20, EPHA2,
AVP, ZNF664, SLC19A1, LIAT1, CLYBL, RNF214, USP24, TMSB15B, CPSF3, RETREG1, DYNLT4, ZNF432, DCTN4, OFD1, DRC5, ROMO1, VDAC3, HTT-AS, NFX1, TMEM131L, METAP1D, ZNF331, TSEN15, MFSD11, ACAT1,
BAD, ARL16, NECTIN3, POFUT3, SLC16A9, CHERP, ZNF880, IK, NBR1, PCDH8, SKP1, ACVR2A, FCN2, MINPP1, EMC2, ZDHHC4, IGSF21, DARS2, ZNF431, CXCL6, CARD8, STAT3, UBE4A, CNMD, NEK4,
SMC6, GOLIM4, RPL17-C18orf32, MATN3, RNF6, RPL37A, RSU1, NDUFA9, LINC00612, ECD, CTCF, MIR4746, GTF2IRD1, SPEM2, NUDT9, ZNF200, CLVS2, RMP64, LINC01565, MCHR1, ARIH2OS, WDR37, MFGE8, AKR1E2, PRSS2,
ZNF85, SHPRH, CAGE1, DMAC1, SEM1, PRPF31, IFT52, USP27X, NAA38, PLD5, SYCE2, CA13, BCL6B, LOC100130238, TTC14, NLN, VCF2, PGBD4, CTNS, GLS, NRDE2, RBM26-AS1, XBP1, SLC25A30, CIC,
PPM1B, FBXO17, GLIPR1L2, LAMB3, MLH3, RAB8B, NUP62CL, GPRIN3, FANCL, POLR1F, GPR143, LOC283440, PMS2P1, KCTD11, RBM34, DCAF6, KIAA1549, C1D, MCCC2, EFCAB7, GCSH, NHP2, MTCL2, CEP152, CCDC82,
C2orf69, SEC14L1, THADA, EDN1, PURB, ZMYM6, MIR3659, PDSS1, TIRAP, VPS54, NSUN3, MIR4521, LOC100506207, MMUT, DCTN6, CIAO2B, RASSF10, FOSL1, KMT2E, HSPA13, SLC7A11, SLC19A2, S100PBP, SACK1A, ZNF701,
UBE2N, WWP1, EFNA1, KATNIP, HPF1, UBE4B, ZNF14, KCNG3, TAF2, HAUS1, UBE2K, WBP2NL, PRRT1, PHTF1, P3H4, PAIP2, MICU2, FCHO2, RNF115, ATG16L2, USP48, MRPL57, NEK7, SEC11A, DDIAS,
CCNE1, MFSD12, TBC1D7, MUL1, GPR161, WDR59, METTL6, ZNF260, NCSTN, TDRD10, RBBP5, MTO1, P4HB, LOC285626, BAIAP2L1, CTNNBIP1, ASAP1, KLHL9, REPS2, SMARCAD1, TMEM245, CNTD1, CD47, ZSCAN30, TBC1D20,
TK1, FPGT, TPP2, TMEM39B, TMEM106B, CCDC62, MIR933, YES1, PCYT1A, B9D1, NAA50, UBE2E2, POLB, MTCH2, FARS2, RAD51D, YTHDF3, MIR484, ZIC3, PMPCB, CCDC102B, PRXL2A, CEP290, ARL6IP6, DYRK1A,
TSLIG2, MSANTD3, LAMP2, EHHADH, PGM2, LOC100507634, RNASEH1, ADAMTS20, PHTF2, EXD1, GDF3, VAMP4, RAB4A, CKM, CYYR1, LRRC42, SLC6A19, ZRANB3, LOC100128164, DNAAF10, EBF2, GTPBP8, TAF7, ZDHHC2, KIF3B,
TMEM248, CCP110, LOC100505715, LAMTOR2, RGS5, FBXO45, LOC391322, GSTK1, HSPH1, TIMM8A, RPA2, TACO1, ZNF252P, ZNF350, MAP4K1, TOX4, WRNIP1, RANBP1, TYMSOS, ELOF1, MED22, KMT5A, RLIM, RBFOX2, H2BC8,
NUMB, ZSWIM5, MAP3K13, TFPI2, PARP14, COPB1, COPG1, ZNF691, KAT5, PARPBP, CDC27, PLD1, ANAPC1, POLR2F, KGD4, SOCS4, CFAP20DC, ABT1, FAM91A1, CDK3, FBXO31, NBEAL2, SAXO6, WDR44, MYLK-AS1,
LLPH, ST7-OT4, ZCCHC8, NR2F6, ZNF836, RAD9B, PRPF39, ZNF442, RGS2, SIGLEC9, DNAJC30, IQCB1, HCCS, BRD1, POP1, CENPV, MGC16275, ZNF862, SGK3, SIAH1, CMTM7, TRAPPC5, LOC145783, MTERF1, MIR1469,
METAP2, ZNF385D, KNL1, CBY1, REV3L, MEPCE, TXN, ASAH1, TGFBRAP1, RNF139, CRABP2, LOC100289511, SEPTIN7, PDSS2, NIF3L1, CSF2, HCLS1, KXD1, PGK1, CAPZA1, THAP6, PPTC7, EMC8, ARSD, GIPC1,
TIGD7, TMEM80, SCAMP5, UBXN4, SH3BGRL, ZNF664-RFLNA, MED1, CACHD1, ZNF71, MIR1908, IFRD2, WDR87, RABGAP1L, ISCA2, NDUFAF4, ANLN, CENPO, RTN4RL2, ASB3, FAU, DHRS7B, ZNF480, TGIF2, CIMAP3, ELAVL4,
FBXL12, ZC3H7A, MISO1, DUSP5, SYT9, NDNF, LFNG, CANX, TRAK2, TENT5A, DPYSL5, SIGLEC8, LOC100126784, LCA5, IGFBP6, GLT8D1, SLFN13, SEH1L, ERP44, OPHN1, HGS, NME1, ZNF878, LIAS, ITCH,
RPA1, ZNF823, TIPARP-AS1, TMOD3, TRAPPC11, SWT1, PTAFR, HIRA, CKS2, RPS10, CCDC86, TMEM263, UBL7, SGIP1, KLHL40, UFSP2, TTI1, AIG1, KRTAP16-1, P4HA2, SAP30BP, SNORD56, HAGHL, DEDD, TFB1M,
PMM2, PPP3CA, ATAD5, H2BC14, ZNF783, RBM12B-AS1, MIPEP, MAPK1IP1L, MCEE, TPBG, PPP4R1L, ALKBH6, PWWP2A, ACTR2, NEIL2, ZNHIT6, WDR77, PCDHAC2, TMC8, ATRX, PRND, SPCS2, STARD10, UBP1, CKAP5,
DDX59, B9D2, DHX57, MEF2D, KMT2A, APEX2, FAM149B1, NEU1, ROM1, CCDC77, FYRD1, BTNL9, PPP4R3A, DGKA, TNRC6B, DHFR, SYK, ZMYM3, MDFIC, CUEDC1, PCCA, LNPEP, GCC1, SRSF1, ARL3,
RFPL2, ADAMTS3, FAM86C2P, ZNF460, OSER1, DLX2, MTG2, CAND1, HNRNPAB, ZNF280C, SNORD83B, ABHD18, TTC33, NDUFS3, NHLRC1, SPATA33, CCNA1, NRM, MRPL32, PTER, ITPR1, PCSK1, CCDC39, HADHA, MATCAP2,
LPCAT3, CCDC14, DHX29, DTD2, NSRP1, FBXL4, GIGYF2, ALG1, HMGA1, LOC100130451, HPRT1, SNRNP200, SELENOS, SH3GLB1, TXNL4A, CERS5, PHF10, PUS7, KBTBD3, LOC728613, PTCD3, DNAAF11, PDZD8, COPS8, ARMH4,
LRR1, HNRNPA3, DPM1, LOC339529, BAHD1, LRRN4, ZNF776, MOAP1, PA2G4, PKD2, SNAPC4, MEX3B, SRP19, ORC2, PMPCA, SLC5A3, MRPL43, ATP5MK, MRPL1, ZNF37BP, RAB13, CST3, SEPTIN6, OCIAD2, TMED5,
TMC2, PHLPP1, HTT, ZNF470, RPL31, MIR4289, PCDHGA10, EID1, EMX1, RRAGA, COQ2, LOC100506172, RBPJ, PKIB, SRGAP1, IFIT5, ZNF620, CWC15, PDK1, FAM241B, MYL6B, SORCS1, XRCC4, LINGO3, TOE1,
NOVA1, NDUFA12, ZNF780A, GK5, FOXA3, SLC9D1, PAN3-AS1, NUP62, PDK3, PCBD2, HMGCS1, MIR1292, DHFR2, PDIK1L, GUCY1A2, DRAM1, SPECC1L, SEC14L6, POFUT4, MKKS, PEX3, STAG3L4, MIR184, FAM110C, SPEN,
CCDC15, ZDHHC6, TYROBP, SLCO2A1, CCKBR, PPIH, ARID4A, UGGT1, ARPP19, AP3B1, FSCN1, PHKG2, OCIAD1, ZNF214, CHMP4A, BRMS1L, PPIE, LOC642852, PTCHD4, SMARCC2, CWF19L1, DCP1A, ZNF436-AS1, GK, PCBP2,
POLR2I, TMEM64, DNAAF6, MNMIP1, SHE, TMEM215, CHCHD5, TUBA1C, ITPKC, USP49, ABTB2, ZNF397, PRLR, FRMPD1, SLTM, AFDN, PTGER1, CYB5R5, NINJ2, MIR4522, SNRPA, NUP160, CDADC1, WASHC5, PMS2,
NDRG3, ZNF805, HEG1, AASS, GJB7, RBM7, CHMP1A, PSTK, OPN3, ATP5F1D, MOGAT1, RAP2B, SYNRG, CPEB2, GTF3C1, MRPS9, CKAP2, DDX42, ANGPT4, RNMT, CBLB, SIRT3, BANK1, FAR1, MRPS14,
ANKRD36, BNIP2, CEP63, CBL, NSMCE1, RBM10, PQBP1, URGCP, EARS2, TMC7, THOC5, ZFYVE16, WDR53, ITFG1, GPHRA, CSPP1, RPE, PIN4, EGR3, NOP58, NMRK1, NAB1, LOC646762, ARMH1, LOC284080,
UBE2D4, PSORS1C2, DNAJC14, EML4, RAB22A, SMIM8, MVB12B, DTL, NMUR1, MDM4, L3MBTL2, AP1AR, RCN2, CFAP61, TSNAX, CDIN1, TMEM50A, CTC1, RAB23, GRPEL2, MRPS33, LSR, ATP5F1A, SPIN4, DCTN2,
ZBTB45, S100A3, RAD54L, EPB41L5, GPHRB, LAMC1, COPB2, ZNF726, RPS26, LOC100505549, MFN2, KHDRBS2, ST7L, SNRNP27, TBC1D1, SCLY, EEF1A2, LRBA, ERCC6L2, VBP1, PHIP, RAB21, POLR1A, SNRNP25, ERN1,
WSB1, C4orf46, ATP6V0A4, THOC1, SLC39A8, PSMD7, SGCA, DNAJC10, CRYZ, MIR574, UQCRFS1, ATP5PO, MAD2L1, LIN7C, DECR1, XPO1, PLA2G3, ACER2, RALGAPA2, PCF11, ZNF879, CRELD1, KCNJ5, FBXL3, GATC,
LOC440700, SUMO2, IZUMO1R, ASAP3, SRD5A1, BROX, RBMS3, FIRRM, NUP210, SRRM3, RPL30, COMMD8, TBX5, RTN4, CFAP77, FCHSD2, REEP3, RNF149, B4GALT4, WDPCP, LOC100131564, SECISBP2L, ABCB7, CFAP418, ANKRD29,
PRKRIP1, HNRNPA1P10, NPB, RFC3, NHSL3, NDUFA6, VEZT, ELOVL4, DNPEP, ZMYM4, HCG25, LRPPRC, AGBL3, RFTN1, SNX22, TPI1P2, SULT2B1, NSUN2, TANGO6, DAGLB, ABCD3, PPP1R8, SNORA71D, ICA1L, CDC26,
ZFP28, TMEM138, RAD23B, UGT1A6, CLDN18, COQ8B, UFM1, SENP7, PANX1, OGA, MED11, MMS22L, RSBN1, OSBP, QARS, GMFB, AK9, PTPDC1, DHX35, NFS1, NDUFS4, SMG9, C3orf52, NCAPG2, PINX1,
H2AC14, RTRAF, UBAP2L, ZNF575, VPS35L, DACT1, TRAF3IP2-AS1, BTBD1, PIWIL1, RASL10B, SDCBP, DCAF7, TRMT61B, PIGN, DROSHA, SH3RF2, ETFDH, CDC5L, FER1L5, EPB41L4A-AS1, PALM2AKAP2, SMG8, TOGARAM1, TBC1D9B, ADRB2,
NUP155, KLK1, CCDC66, MTDH, CCDC38, KCNS3, PSAT1, EWSR1, TPR, EPS8, ARPC5, THBS1, GAB1, HNRNPR, MCPH1, EIF2B5, SERTAD1, IGF2BP3, PSMB1, MRPL58, PLPP1, RPUSD3, FAM50B, USP4, ZNF271P,
KHDC4, PEX19, AFDN-DT, CBFB, ZNF226, ZBTB10, TAOK1, CMTM8, MINDY2, C3orf62, BRCA1, RAB9A, MOV10, LOC100287015, UPF2, USP9X, IPPK, LGALS8-AS1, GPAM, ELP4, SIK3, STMP1, PDHX, MIR769, ERI2,
HSPA9, KCND2, CARD8-AS1, DYNLT5, PPP1R3F, MLKL, ASF1B, SLC30A6, LACTB2, ENDOD1, DSG2, HAUS2, ZNF396, TNNI2, ZNF451, EZH1, INVS, TP53TG1, RBM22, BSDC1, BCAS3, MYNN, ZNF780B, MED9, IPO11,
PSME3IP1, PTCD1, DENND2C, IPO8, ENDOG, TNFSF9, SFMBT1, RHBDF1, WDR31, STK11IP, ZNF266, CTSA, RASSF1, ALKBH4, GPATCH8, PWP2, ERCC3, RCOR3, XRCC6, ZBTB25, ZMAT1, MAP9, SLC35B3, TYW2, FSAF1,
SPAG9, C21orf91, ENOSF1, SLFN12, DDOST, METTL2A, SLC2A4, MARCHF5, NOXO1, LDOC1, IL21R, PRCC, BORA, TRIM56, KIF20B, PSMC5, TMED4, CACNA2D1, MED10, NOL3, NKAPD1, CLN6, MRPL39, NXPH2, BACE2,
ZNF573, NCAPG, ZNF846, ZCCHC17, PIK3R2, TMEM168, ZNF487, JARID2, CCNT1, LRRC8B, SCLT1, KDM6A, KPNA4, CYB5R1, HERC1, CDKL1, PGAP4, RPF2, ANTXR1, WBP11, ST8SIA1, CDK19, RFX4, LOC100288974, MTARC1,
GGH, CENPE, SSX2IP, SCYL1, ZNF552, STRADB, DSE, CD3D, SNX2, TMEM214, CRAT, PAPSS1, ZNF417, EFHB, ING4, DHRS7C, TMEM208, MIEF1, PYGB, NUP107, PLTP, IMP4, LARP7, KCTD18, BMS1P4,
ZNF808, BLMH, MED26, PNPLA6, MIR657, FANCG, LLGL2, ZNF821, KIF5B, CLTCL1, KDM5A, ZFC3H1, MRPL15, AP4B1, GLMN, PSPH, CEP350, TCP11L1, SDHAP3, IGF2BP2, CDK17, CREBZF, LARS2, NUDT2, CLN5,
GPR26, KIAA0586, ACOT4, AQR, GPATCH3, ACOX3, PPP2R1A, MARK3, SDR39U1, GAREM2, SH3BP5L, PCDHAC1, RFPL3, RIBC2, CFAP70, CHD7, GLTPD2, RSL1D1, APEX1, NEK9, PGAM5, STX18, SP3, MICAL1, KRTCAP3
